ZNF263 (zinc finger protein 263)
Homo sapiens, ChEA3 tissue library, lung

Content: genes co-expressed with the factor in samples of this tissue

Co-expressed genes (300):
MOGS E4F1 MAF1 SLC3A2 ZNF296 AKAP17A TAF6L TUT1 YTHDF1 GPKOW RNPS1 SEPTIN14P2 POLG POLRMT APMAP TRAF2 GIT1 TRBJ2-3 AKAP8L INTS5 GMEB2 CHST7 AXIN1 SYNGR3 CNNM3
PIM3 ATG16L1 FBXL14 EGLN1 THAP4 RNF40 DHX34 ZNF777 ADCK2 DDIT4 ZNF598 TRBJ2-1 IP6K1 SAFB REPIN1 ZNF222 GPS1 GRK2 ABTB2 MEN1 RNF10 INTS15 DDX54 AC016629.7 PDXP
ESRRA TRAJ47 TRBJ2-2 CD2BP2 LEMD2 SCAP CBX3P4 RRN3 ALKBH5 TRBJ2-7 USP19 TRABD HACL2 TLE1 RCE1 ZCCHC3 LONP1 TSSC4 RSAD1 ZNF317 STIP1 RBM14 RNF139 YARS1 ANAPC2
FBXO34 ASB7 CSNK1G2 TP53I13 SEC24C HMG20A CSNK1D RPS2 TNIP2 CEBPG SMG8 SART1 DVL2 FPGS TMEM129 ZNF513 UBALD1 SRP68 ZNF408 AFG2B PREB RP11-343C2.11 TRIM11 ZNF768 CDC23
TBL3 BCL3 TAFAZZIN SRSF9 ZBTB48 SURF4 PIGO NIPA2 BRPF1 KCTD5 XPOT CBX8 NKRF SIRT7 ZNF410 MAFG ZFYVE27 ATXN2L JAK1 RELB DHX38 STT3B TMEM250 CHMP7 KLHL21
SMYD5 RNF126 OSGIN2 LMAN2 TSEN54 TRBJ2-4 EIF3D DOHH ZBTB17 BRAT1 GTF3C1 ELL DDX23 NFKB1 MAP2K1 CCAR2 PRR7 PYGO2 ZNF384 TRAJ10 RBM10 WDR24 PHF1 MUS81 HSF1
ZXDB DNAJB9 MUL1 PCED1A TMEM81 FRAT2 PCNX3 RELA OSBP ADAT3 SIPA1 EIF4H ZFP1 DGKQ TESK1 EEIG1 WDR45B PJA1 HNRNPC UBQLN2 PEX6 SEPHS2 ZNF821 CCDC97 PFKFB4
RPUSD1 CDR2 C8orf82 FBXL6 EDC4 CDC34 TOR1B CHERP TPRA1 PPP4R3A PPP2CA SPATA2L TRIM28 RSL24D1 PIP4P1 AHSA1 AC125232.1 CYTH3 USP36 MARK2 DUS3L AKAP8 TRIM27 PTBP1 ZC3H3
RP11-700P18.1 RP11-311P8.2 ZNF668 TRMT61A ZMYND19 ETF1P1 TRAJ34 ZFTRAF1 SDHAF1 RP11-299J3.6 ARF6 SNRPA HMCES PTDSS1 PTOV1 NOP53 ALG12 UBFD1 PPM1B LRFN1 GRWD1 TSR3 HPS6 ENTPD6 ZNF202
IER5L XAB2 POR EEF1G TENT4A TRIM39 RNF31 DPH2 KIF22 CCT7 ZNF574 PUF60 AC004980.7 GCN1 TMUB1 HSPA9 THEM6 MRPL10 YRDC PGAM1P4 OGFR ENTR1 ZNF653 KEAP1 SPIN3
PARP16 ANTKMT PKN1 USP21 TWNK VPS4A AEN TRAJ42 PQBP1 ADAM8 NPIPB6 RNF187 CAPN15 SLC35A2 RAB35 IRF2BP1 AC074117.13 PPAN-P2RY11 DDRGK1 ZNF622 STK11 MIS12 PEX5 NSMAF IFRD2
CTD-2248H3.1 SLC4A2 RCC1L CNNM4 TNFSF9 OXSR1 PRPF6 AARS1 NDUFB1P1 NOB1 CTC-661I16.2 NAT10 CTC-512J12.7 PIGW ARL4C MRM3 ALG2 PRDM4 AC074338.5 TATDN2 HIGD1AP1 ACBD4 SQSTM1 SLC75A1 ZDHHC18
